# MP_ABNORMAL_PALATAL_SHELF_ELEVATION

Organism: Mus musculus
Source: MSigDB 2026.2.Mm, Mammalian Phenotype Ontology

any anomaly in the process in which the palatal shelves move from a vertical position in the orofacial cavity to a horizontal apposition above the developing tongue

Members (51):
Arhgap29, Ccn2, Crkl, Dhrs3, Dlg1, Ednrb, Fgf18, Fgf9, Fgfr1, Flna, Foxf2, Fuz, Gad1, Gli2, Golgb1, Gsk3b, Hand2, Hhat, Hoxa2, Irf6, Jag2, Loxl3, Memo1, Mnt, Myh10,
Osr2, Pax9, Pdgfc, Pitx1, Pkdcc, Prdm16, Prickle1, Rfng, Ripk4, Ror2, Rspo2, Six2, Slc32a1, Sox2, Sox5, Sp8, Specc1l, Tbx10, Tbx2, Tcof1, Tgfb2, Tgfbr3, Tmem107, Trps1, Wiz,
Zfhx4

Exact source: MP:0009885
